ZNF362 (zinc finger protein 362)
Homo sapiens, ChEA3 tissue library, lung

Content: genes co-expressed with the factor in samples of this tissue

Co-expressed genes (300):
MXD4, LDB1, TLE5, DGCR2, RERE, NUMA1, PHF2, ARID1A, NYNRIN, TRIM26, DVL3, WDTC1, ZBTB22, ACAP3, ARHGEF17, FZD1, EIF4EBP2, TECPR1, SLC35E2B, CREBBP, ARVCF, SETD1B, DAB2IP, C6orf89, SIPA1L2,
CTDSP2, SKI, CABIN1, ADD1, PBX2, ZBTB4, TSC2, ZNF316, MAML1, TLE2, NCOR2, PLXND1, PPP6R2, PRRC2B, FLOT2, ATN1, TRIM8, ZNF358, ANKS1A, TNRC18, FYCO1, SLC38A10, CTSO, MGRN1, CLSTN3,
SSBP3, RGL1, MED12, EXOC7, NKX2-1, MLLT1, PPP1R13B, PARP10, TMEM94, BCAM, CTDSP1, RAB11FIP3, EFCAB14, KIAA0319L, EDNRA, ZMIZ2, DCHS1, FAM229A, PI4KA, PRR12, MIB2, GOLPH3, SUN2, PATZ1, MLLT6,
HDAC7, MAPK8IP3, CNOT12, ARHGEF2, PLCG1, THRA, MYH14, CDC42BPG, FOXO4, TNS2, WDR6, LTBP4, ACIN1, CASKIN2, ARHGEF1, RIPK1, TP53I11, LBH, SLC44A2, PTPRU, NFIX, ARHGEF10L, PLXNB2, NOTCH1, FMNL3,
SRRM2, BTN3A3, AGAP3, EFS, EML3, MAP3K6, BICRAL, LTBP3, HSPG2, MBD6, RGL3, MICAL1, MAML2, TMEM63B, MACO1, DTX4, SALL2, RXRA, UBL3, PHC1, RP11-90H3.1, PPP1R12C, NELFA, ZER1, TBCD,
MT-ND6, MEGF6, PBXIP1, MARF1, DYRK1A, MMP15, USP19, CCDC8, EBF4, RP11-341N2.5, TAOK2, TRANK1, FAM53B, SRCAP, AMOT, PIK3C2B, CALCOCO1, RPL31P12, GRAMD4, SUSD6, PPATP1, EPC2, ANXA11, FOXP4, SUSD2,
BCL9, KLHL22, TSPAN9, ZC3H13, PLD3, PDZRN3, TBC1D2B, SYNPO, MAGI1, CIRBP, N4BP1, CBX7, DDX17, PRDM2, FBXL7, LAMB2, SNX19, PHF10, HDAC5, EFCC1, ARAP3, NBEAL2, ARAP1, TEAD2, TNK2,
C1orf115, PLXNB1, LMF2, PCDHGC3, AEBP1, EPS8L2, EP300, SORBS3, KMT2D, LRCH4, PPIL2, TOM1L2, C1orf116, LRIG1, GOLGA6L5P, GUCD1, ATOH8, RNF44, NBL1, ASAP3, SCAP, PCGF3, GSE1, TEF, ADGRF5,
VASH1, ZC3H7B, FBXW4, RBL2, NRBP2, DNAJB2, UNC5B, SOS1, BRPF3, IL11RA, FBRS, SF1, VWA1, CMTR1, TMC6, AFDN, CYTH3, MVB12B, KIF13A, PPL, CD81, ZNF592, SEMA6D, GAB2, SREBF2,
OBSL1, ACSS1, TNS1, TBX2, TNFRSF14, PIP4K2B, MUC1, STAT6, SF3A1, H6PD, DOCK6, VPS39, DMPK, MCM3AP, PLEKHM2, TOB2, PER3, KCNS3, PIGQ, TMEM125, RASL12, AKT1, STXBP6, QARS, TUBGCP6,
ZDHHC11B, PTK7, TNRC6C, ADGRA2, RXRB, DAAM2, TCF21, AXIN2, ITM2C, HEXD, HEYL, PNMA8B, PRDM16, OSBPL5, ARHGAP27, TSPYL4, IQSEC1, AMIGO1, PHRF1, GNB1, EMID1, CTD-2651B20.5, ADAMTS7, SLC44A3, CTIF,
RPL34P31, NDST1, IGSF8, PRR36, DCAF5, KAT6B, RRBP1, CHD3, MAPK1, SIK2, NHERF2, SCNN1A, TNFSF12, TEAD3, CLEC14A, TBX4, RBM15B, PCDHGB7, FKBP8, SH3PXD2A, SLC27A3, CRAMP1, POGZ, NUDT17, GOLGA8A
